21205295-TableS1 (part 1 of 2)
Homo sapiens, Harmonizome dataset GeneSigDB Published Gene Signatures

Study: PMID:21205295
Link: http://genesigdb.org/genesigdb/signaturedetail.jsp?signatureId=21205295-TableS1
Set type: PubMedID
Association: gene-PubMedID associations by PubMedID of publication reporting gene signature
Measurement: association by data aggregation

Genes (3500):
VWA3A, PXMP2, NEURL1B, SPAG17, ALG8, PARD6B, ZBTB46, GPR19, TMEM203, FN1, H19, TMEM144, CENPC, MTF2, EGFLAM, PTPRC, LRRC26, WAS, RASIP1, PPP1R16B, EN2, GULP1, CACNA2D2, SLFN12L, TRIM65,
PGAM1, KLHL29, RPS6KL1, MLEC, ADAM3A, TXNDC2, EPS8, ADD3, NFATC1, PRRG1, ADAM28, FAM135A, NKX6-2, GZMA, DNAJC12, CSTF2, INPPL1, NIT2, HNRNPA2B1, STARD9, PSMC3IP, DPP6, ELAVL3, VMA21, CRYM,
GINS4, MPP3, FGR, TLCD2, SMIM23, TMEM167A, TBX3, DIPK1B, SINHCAF, SLC9B2, CCDC136, DNER, PRKCI, RGL1, CCDC14, ZWILCH, BMAL1, MARCHF3, TMEM260, ACER2, SCG5, GCA, FANCD2, AKAP14, ALDH1A3,
GPR4, WNT5B, SRPX2, OLFML2A, ARHGEF15, NRCAM, CYP2B6, WIF1, PON3, IFIT3, RPA2, NPPA, ZCCHC24, RPA1, KLHL5, RNF157, NEXMIF, RNF112, ST3GAL6, PKNOX1, FGFR3, GALM, SLIT2, RNF25, VAMP2,
TNNI3, CCDC141, MTMR7, CEP135, ALDH2, SLITRK6, CCR7, GSTO1, SYT7, PXYLP1, SEPTIN4, EFHD1, ARHGAP31, CYBRD1, RECK, PLA2G2D, GYPC, SYNE4, AKR1C3, RAP1GAP2, C11orf16, DENND3, CD8B, RGCC, GATA3,
BEX4, PPP1R2, RAD51AP1, GIMAP5, SNORD57, TUBB6, INTS10, PDE6H, HS3ST1, MED22, NAA80, SLC30A1, EPB41L5, RCAN2, GIMAP4, FLJ22184, ENO2, LYN, SLC4A7, SAMD14, MEX3A, NAA50, SIMC1, XPO1, LY86,
TP53I11, RBL1, RHBG, UNC5C, TCEA3, ZDHHC3, CALCRL, CDCA3, XRCC6, BDKRB1, IGSF3, MED1, RO60, MIR24-1, NOP58, PRR15, GLT8D2, CHIC1, GPC1, CADPS2, SYDE1, GINS3, RERG, SLC7A2, LBH,
CD1D, PAIP2, HEY2, CEP72, LSM12, SLC46A3, IMPA2, GDAP1L1, CYP20A1, COL27A1, HMBOX1, MYL11, DMPK, PCDH17, FBXL16, TNFSF13B, NUDT19, PALS2, BTC, IKZF1, GPR162, DDIT4L, PROM1, EPB41L4B, LRGUK,
FGFRL1, LAMA2, RAB27B, RNASE6, KIF1A, STAT1, UTRN, MEGF6, PRPH, SYP, ATOSB, SPAG6, UAP1L1, TNFRSF11A, MYBPHL, GP6, CYTL1, PPP2R2C, FAM47E, CENPT, STXBP3, MLANA, BMP2, ELAVL4, ACTA1,
ARHGAP25, HHIP, MYOZ1, HELLS, TMEM132D, SPIRE2, SPTLC3, TREM2, ABTB3, PADI2, HAT1, TSNAXIP1, FZR1, MANF, AR, STXBP5L, DRC11, PPP1R14A, TTLL3, PPP4R4, IGSF6, CD7, RAB26, PHLDB2, SKA1,
SLAMF1, PAFAH1B3, SCNN1B, ASAH2, MARCHF1, HOGA1, NEMP1, CDKN2C, LOC100130301, SACK1D, TYMS, CACNA2D3, RBPMS, CARMIL3, CLMN, SERPINA1, JCHAIN, RNASEH2B, PCDH18, HLA-G, THRA, SNAP23, CDC20, LAT2, ITGA4,
CCNY, SLC24A2, SLC18A1, TMTC2, MGME1, MBD1, DYNLL2, CDH11, NUDT21, IL15RA, RGS18, C2CD5, HLA-DRB5, NSUN4, SASH1, APP, WWP1, PPP1R36, NR1D1, RAVER2, SLC26A11, KLRB1, KBTBD3, H2BC27P, NOP56,
SORD, PROS1, SKA2, RIMS2, SLC6A17, PLK1, NHLRC2, PPP1R42, EHD3, CILP2, MAF, ZYX, CENPA, HNMT, HERPUD1, CASS4, WDHD1, CHST8, GNAO1, EMID1, ATP8A2, CFAP52, ADGRG6, CCNA2, EBF1,
TLN1, TLR3, NTSR2, SLC38A1, NCF1, SMAGP, PIK3C2G, CCDC85B, EPHX4, FAM162B, SLC23A2, SYT11, AJUBA, ITGA1, NME5, PNMT, CCDC39, LARS1, BEND7, PARD3B, IRF5, ZNF239, TIPIN, P2RY14, ADCY4,
CNN2, PLAC8, UMPS, CDIN1, FRMD5, DRC2, RIMS3, HS6ST1, SEMA3C, ZBTB7A, STAB2, CIB2, ALAS2, TOPBP1, FITM1, CEP152, AP3B2, TSPAN18, GASK1B, ATAD2, CDCA2, SMARCC1, BACH1, SMAD7, SLC16A3,
CD36, NCAPD2, SPRED2, PXDN, XAF1, CYP27A1, NIPAL2, CD47, GFI1, MCM10, SRMS, C1S, PTPRD, SVEP1, MAP6, GSTT2, MAMDC2, ZNF676, FAM13A, KCNIP3, TMEM184A, AASS, ITLN1, MSTN, CFAP299,
UNC45B, PAMR1, HEG1, LIMS2, EPHA1, CHAF1B, LHFPL6, NPNT, SLC6A6, GPRASP2, NUDT5, MASP1, CHMP4C, TRDN, CYTIP, CCL5, KPNA2, TRIB2, RYR1, VIL1, MECOM, PRDM5, GRIN2C, L3MBTL3, TRIM6-TRIM34,
SHD, FHL2, APBA2, BRDT, ERMARD, RPS4Y2, COL23A1, CACNB3, HPGD, UBE2T, CCBE1, INHA, AAK1, CYP2J2, PYGM, CDH20, TANC2, PCMT1, PTPDC1, PHF19, ARHGEF39, MSR1, RTN1, SYNE1, CHGA,
ERO1B, SMPX, BST1, GNL3L, MAGI1, FMO5, PLSCR1, CD37, CXCR3, SMOC1, WASF1, RGS5, TEK, RFC4, DMTN, RAB6B, HEBP1, FEN1, MRGPRE, CCL4, SMPD3, SWT1, RAPGEF5, SH3BGRL, RAP1GAP,
SYT16, TSLP, TIMELESS, GCNT1, ADRB1, TLR6, MYH2, SLC2A13, PMAIP1, POPDC2, RUNX2, WNK2, PDE3B, WDR72, ACVRL1, DNA2, PDE5A, EYA2, UCHL1, GPLD1, ASPH, MORC4, GPM6B, TUBB, MAK,
TMX1, NCAPH2, SPATS2L, HLA-DMB, PTN, RAD54B, THBS4, SPN, SLC24A5, MTHFD2, DRD2, GSTA3, GALNT18, FBXO2, NEU3, CAND2, ART4, ARSK, NFYB, TNFSF9, NEDD4L, GUCY1A1, C7, TSPAN32, ID3,
AEBP2, COL9A2, CGNL1, TIFA, SLC12A8, SPIN4, ATXN1, AGT, RWDD2A, LAPTM5, HLA-DMA, FLNA, SYT13, DSCC1, PCDH7, NFS1, ANKRD37, BBOF1, HJURP, MYH8, EIF1AD, CLIP3, BMP7, CDC25A, TTC23,
MORN3, PRDM16, LRRN4, IFT80, ACBD4, H2BC21, RARRES2, ENOX1, PDZD2, PFN2, HOXA1, NANOS1, FSD1, CENPP, DNMT1, MCM5, ARHGEF16, DOCK5, SAP30, FANK1, CFAP54, TRIM6, GSG1L, KYAT3, CBX2,
NR2C1, HSPG2, NXPE2, PDGFRB, RBM45, ZNF467, FERMT3, TM7SF2, CLDN25, SHH, NUDCD1, CHD5, TMEM150A, PSIP1, SPATA25, SAMD1, TSPAN4, JCAD, SKAP1, FRAT2, CHML, MYH7, MAB21L4, LEPR, SYNM,
WNT11, H1-0, SDF2L1, DIXDC1, LINGO1, CFAP43, PDE1C, S100A9, JPH1, DRC7, SLC2A12, OVOL2, SEMA5A, HDAC11, SPTBN1, SYT17, CHST5, UCK2, CALCOCO2, STMN4, DONSON, NHERF2, RPRML, TRIM10, LOC728763,
GTF2E2, KIF4A, KCNJ10, CSF3R, CLIP1, CPE, AGER, BMP5, ACIN1, ANK2, EDIL3, NAF1, FIRRM, ADARB1, ABHD15, POU2AF1, TTC29, CDH16, RPS24, GAD1, MCTP1, POLE, PRR16, TM9SF4, C8orf58,
RGS16, KHDRBS3, CHRM1, LAIR1, DZIP3, AUTS2, TCN2, IGFBP4, PRELID3B, PLTP, TRAF1, USP53, ERBIN, GLS2, OIT3, ACTL6A, TOB2, PLBD1, SNX16, MMD, LAMA4, DMC1, ATP1A4, LRRC43, TK1,
TRO, MIR145, PRDM6, SERPINE2, KIF9, BRSK2, PRX, SCLT1, NKPD1, AOX1, H2AC4, PARVB, FDX1, BRME1, GRIA3, AAAS, SLC40A1, C8G, ABI3BP, TMLHE, POSTN, FGL2, SCN5A, SMARCA2, RBAK,
GOLGA7B, GUCY1B1, GPR155, CLEC10A, CHST2, PDGFRA, ENKD1, DDX60, FKBP9, ITGA2B, LHX1, MMS22L, ABCA8, KLF15, CALCR, EIF2S1, MED18, PLPBP, YAP1, EDA2R, NTN4, BFSP2, SLC1A6, NUP205, KIF5A,
ZEB1, HAUS8, SCEL, KCNH2, SOX17, ACOT7, DEPDC1B, C20orf96, SLC66A3, BTBD10, RAD54L, PENK, CCR6, VNN3P, EHD4, CLEC2L, ARHGEF1, E2F8, CLEC4E, REST, PIGZ, ARFGEF3, SERPINA9, LRP6, ILDR1,
C1GALT1, ARHGAP8, RAB36, GPR183, NAA38, PNPLA6, SPAG16, BICDL1, CELF4, CENPK, KCNQ1, ORC6, TRAF5, C1orf21, STX1A, EPPIN, ZNF521, UTP20, ICA1, C1QTNF2, SLC7A5, CKM, FKBP5, HMMR, TXK,
COL5A3, EFEMP1, SSTR2, FAM117B, GLUL, LCE1B, SLC8A1, POLA1, FZD7, PTGER4, ARHGAP33, H4C9, TMEM221, PLPP3, VCL, TECRL, ZW10, RGS22, UPK2, CYS1, TREML4, SERP2, RETN, CLEC9A, STBD1,
LPAR4, NAPB, CTSE, TRAF4, ST14, PTHLH, EPHB2, GALNT13, CDT1, TASL, SH3TC2, LEP, DKK3, CCP110, STK38, MBP, RANBP17, NRM, DIRAS1, HMGB3, FGF10, HPF1, SRRM4, DNAAF1, PCNX1,
DLL4, RB1, EEF1E1, SNPH, PARP14, TIMP3, SHROOM3, LMO1, CYP4A22, LCN2, SNAP25, CALCA, H3-5, ABCC8, FILIP1, LIFR, OAZ3, CLASP2, TRIP13, TBKBP1, MINK1, KLHL40, WFDC3, RASGRF2, BUB1B,
AGL, KRT13, HIC1, DUT, ENKUR, ROBO4, PLA2G2F, ST18, MYO1F, EPB41L4A, NAT8, ATOH8, OGN, TMEM121, CFAP263, PI4K2B, B4GALT2, COL4A6, BSN, SCN7A, PIMREG, CPA2, GDF15, SAE1, TTC3,
FASLG, UBE2W, FBN2, ANP32E, AGBL5, PLA2G2C, SPARC, FANCM, SDC3, EFHC1, IL12A, APBB1IP, CPLX2, LRRC23, HRH3, PDE7A, ANKRD42, MAST2, STAT4, TREML1, CACNA1A, ITGA8, CLEC3B, MMRN2, COL4A3,
BKGD, ACOX2, ADA, ARHGAP30, TRIM37, CD163L1, WDR27, TMT1A, SLC60A1, UCP1, DDO, CENPF, KLF3, TM6SF1, CIITA, HOXB6, TMEM38A, RCOR2, MARVELD1, ALYREF, PLPP1, TMTC1, NFIA, ZBTB38, DOK3,
B4GALT6, PKMYT1, PROC, MYL7, FZD4, LORICRIN, LTK, ADCY1, ENHO, NACC2, ART3, HOXA2, PAX5, CYP4A11, DCN, COL6A3, IKBIP, GPRIN1, CDC6, CCR2, LPP, NEIL3, IGSF9, TPI1, MACROD2,
GREB1L, N4BP2, FOXF1, MAPT, RBM24, CCDC81, SNCAIP, GSPT2, GP2, NUP43, TIE1, ARHGAP42, PPFIBP1, SLC7A1, MYBL2, DCK, CIT, LIN9, XPO7, SPTAN1, SULT6B1, DNAJC21, PLEKHH2, CDH5, PCBD1,
TBX15, CEP57L1, DENND1C, SLC60A2, ARL6IP6, SFMBT1, CAV1, COL12A1, DERL3, RAD9B, PCSK2, ROBO2, E2F1, OBSL1, MSH3, MIS18BP1, SPEG, AACS, NETO1, CHI3L1, PLPPR4, DDX6, FAIM, SNX30, OSGIN1,
NRSN1, GCC2, MYEF2, EZH2, FCMR, MYBPC3, MORN1, DNTT, PABIR2, SGK1, PDE11A, MMP16, ETV6, CLDN5, ITGB3, CPB1, MYBPH, FGL1, LCP1, P2RX7, CXXC5, PIGF, C1orf54, EVI2A, ATP10D,
SERPINB9, SLC16A11, NASP, CCDC112, SH3BP1, SPTA1, ABHD6, RASSF9, OGFRL1, SCUBE1, LMO2, RASL10B, PID1, ITPRIPL2, PRKD2, OR10H3, RAD18, LOC81691, MYOF, WWTR1, CFAP95, TEKT1, CCDC68, PCLO, AKAP19,
LRRC71, COL4A5, P2RX6, TIMP2, CRHR2, TMCC3, RRAGD, SHISA7, PTPN22, PDPN, MT4, SYT1, OLFM1, CENPW, RTN4RL1, DYNC2I1, SDK1, PLCL2, HADH, LGR5, GBP4, TEKT2, PCDHB9, TRPC6, LRP1,
EMC9, PTPN13, ACE, TNNI2, TNS1, ZFP41, REC114, MID2, CYP1A1, LRRC36, KLHL6, RUFY3, BCL6, RFC5, VLDLR, RALY, NRP2, ARMC3, KIAA0040, PGCKA1, KCNB1, LIN54, PRF1, C9orf72, PTGER2,
AKAP5, NCKAP5, POLD3, ALCAM, STXBP6, GSTM5, CSF1, FZD1, IL10RA, RNF208, H2AC25, ABHD3, CAMP, CCDC34, ANKRD29, SLC35G1, POGLUT3, CFAP74, PKD2, CFAP65, TEX9, IRF1, ITGB7, PDE1A, LYPD6,
NET1, DNAH6, CCDC121, MITD1, DCHS1, NACAD, HDGFL3, RSPH14, REEP4, ZNF367, PLEKHG3, NIPSNAP1, CYB5A, PCOLCE2, SPMIP6, RIMBP2, IGKV3-7, FYB1, CCL20, SEC22C, NUAK1, SMOC2, KBTBD11, ERBB2, OBSCN,
PCBP4, CCKAR, GRP, KLHDC2, TMEM178A, ACOT2, DHFR, IFT54, DARS2, FMO2, LSM2, LPAR1, BBOX1, ANGPT4, CABCOCO1, MS4A7, DGKB, SSH1, FABP1, ANGPTL7, HPCAL4, ESPN, MFSD2A, DBP, HAUS5,
NEK5, HASPIN, CENPQ, FAM20C, NSL1, KIF27, EFCAB6, CHAF1A, TNN, CASQ1, GCAT, UPK3A, MIR126, CASP3, MRNIP, DNAI7, CDKL5, PHC1, CRK, CLCN6, ZFYVE28, LSP1, BATF2, IL7, BZW2,
SNRPD1, LOC728392, RIMKLA, ZCCHC7, ORC2, CENPU, FXYD1, MISP, GPR88, RAMP2, TM4SF1, RBP4, HIVEP2, C1orf74, IKZF3, TRDMT1, TEDC1, MAGI3, CP, EFNA1, FOXF2, TAGLN3, FNDC4, ZNF618, KLHL31,
EFR3B, HLA-DQA1, ESRP1, AHR, BLNK, PUS7L, MAP2, BORA, KNTC1, MAZ, SPON2, SLC22A1, KCNH6, KPNA3, HMGXB4, ASPG, SPC24, LTF, NAAA, CFAP69, KCNC1, TNFSF14, RASL12, LRRC24, PPIP5K2,
FAM89A, ADGRB1, OLIG3, SFRP2, CACNG4, EXO1, DEGS2, PCSK7, RESF1, ADAMTSL3, TMCC2, ALDH1A1, MAP4K3, GBP3, CNOT6L, SELENOP, GNG3, PPP2R5C, PLK4, LRAT, DNAH2, VEGFD, RMDN2, ZRANB3, DNAAF11,
EAF2, TMEM213, IRF6, CCSER2, SCAI, ODAD2, DOK7, HCRTR1, MARCHF9, PPIP5K1, LAX1, CLEC14A, GRB10, BST2, ZBTB20, PKIB, TGM2, SORBS3, ENG, CXCL13, MKI67, NT5C2, ARHGAP6, ARHGAP11A, SPIRE1,
POLD2, KIF20B, RAB38, BIRC5, RANBP1, C6orf118, ESRP2, PTGFR, LMOD3, CD48, CAD, DCAF5, EGFR, SERTAD2, NECAB2, DDHD1, KIF26B, NRXN1, TCF19, MGAT5, MYO1C, BMPER, KMT5C, NFASC, KIF22,
ZNF606, RAI14, ARMC10, ACY3, NOX4, CLDN23, LSM6, MTARC1, PHF21B, GRAMD1B, DENND11, HEPH, ALDH1B1, TAOK3, CENPI, PIK3IP1, FLYWCH2, MYO1B, PRKCH, NFKB1, RAD51, KPNB1, DDX43, LIMA1, ABCA9,
SIX1, SMPDL3A, GOLGA4, TJP3, MTFR2, PCYT1A, FAF1, CALML4, RGS7, SH3RF2, LPAR6, PMVK, PRMT1, NOTCH1, HTRA1, MUSTN1, CDH1, ACTC1, ADGRV1, CCDC17, DIO2, MYO1A, MESP2, NGF, TEF,
MATCAP2, PRIM2, HAP1, CIBAR1, PKN3, MEX3B, ST3GAL4, SYT10, STARD13, SLCO4A1, SUCLG2, ARID5B, CGAS, DENND2B, KNDC1, FEV, REC8, HERC3, RGS17, NQO1, ARAP2, PAXBP1, RASD1, SULT2B1, CEP112,
GBP2, CKS2, ACKR5, SERTAD4, SGO2, DNM3, FMO1, INCENP, ELAPOR2, MCM3, LGR4, PRDX4, GLIPR1, TEX30, ATP2A1, CHEK1, GNB1L, KLHL24, ARHGAP29, DNAI4, PYHIN1, GALNT12, TUBB3, RFC3, TNFRSF19,
PLB1, SLC22A23, PTGIS, PPARA, SPTB, CHGB, CYTH3, SLC10A6, CDH13, S1PR5, MCPH1, CDC42EP1, RASGRF1, FAM25C, ZC2HC1A, MIR1224, HSPA13, CCNO, NRIP3, SLC13A4, TMEM219, MYH3, KCNF1, DHX9, YIF1A,
JPT2, CDC7, LMNB2, CTSO, BCL11A, KIAA0319, TLCD4, TMTC4, POM121, BEX1, MNS1, FBXO45, IRAK1BP1, MBNL1, NCALD, GMFG, CAND1, KIF5C, CHST10, DCAF12L2, DUSP14, HAL, SLC25A35, EPB41L2, S100A14,
LIG1, PHEX, SWAP70, REEP2, CA2, NEK3, NFATC4, ARHGAP15, NFATC2, CACNA1G, GPRIN3, MARF1, SAPCD2, SLC26A10P, SMTNL1, KLRG1, E2F7, JPT1, KDM5B, EMILIN1, APEX2, NUSAP1, WDR86, GALNT14, IRF4,
TBX4, C19orf44, SUCNR1, IL2RG, DPP4, GAS6, SV2A, BCL7A, AGTR1, CD24, CALHM5, ITPRID1, GADD45G, GNG8, MYBPC2, LYPD2, CCHCR1, CKAP2, SLC4A5, BFSP1, WDR76, HCN2, ADGRE4P, NEFH, HROB,
SH2D5, CASKIN2, SNAPC1, FNDC7, ABCB1, TMEM229A, PARPBP, PLEK, WNT10B, B3GNT5, VIM, POLE2, DNAH10, ARHGEF25, FILIP1L, KIAA0513, NCKAP1L, ZMYND12, H6PD, ELF5, PRRT2, FGF1, AKAP13, BRCA1, FGD5,
WHRN, JAZF1, MGST2, RWDD3, FKBP14, TTLL6, FAM53B, AK8, PTPRB, GIMAP7, USP46, CDK5R1, GNGT2, CGN, ZNF672, TIMM50, PCDH10, ZBED5, CDC42EP5, XPNPEP2, HSPA4L, MOGAT2, LYPD3, FHIP1A, MDGA2,
PIR, DYNLT2, TUBB2A, ZNF616, NXT1, ACKR2, DEK, H2AC15, DACT2, TACC3, ADH7, UBXN11, GJC1, S1PR3, NOTUM, MICB, TMEM238, TMEM116, SOWAHB, CDC50B, ELL3, RAB11FIP4, MCM8, STK32A, RAPGEF3,
SLC68A1, KLC3, ACSL1, PAQR7, ST8SIA3, SCYL2, MOB3B, WDR62, CPT1B, DNAJB3P, H2AC13, GSTA4, NOL4L, SORL1, TBC1D31, G2E3, UBQLN2, ERI1, COL6A2, AXL, UQCC2, INSRR, RUNDC3A, ATP2C2, SNAI1,
HES5, NR2F2, CDK13, CITED1, SGSM1, RCC2, YPEL4, ANGPTL6, RBMX2, ATF5, GSTA5, TUBE1, UNC5A, PCSK5, BCAM, ARPC5L, PDGFD, LRP11, EPSTI1, EML1, OR6N2, CDH2, RABGAP1L, RNF152, LRIG1,
CCDC148, PLD2, XRCC3, POMGNT2, NMRAL1, ESYT3, C1orf115, GP9, CCRL2, SUV39H1, RBP7, EVL, PALS1, ID4, NIBAN3, CTC1, AARD, TTF2, MYADM, CFAP70, FPR2, DTX1, FOXO6, ULBP1, CTNNBIP1,
PPP1R12B, COL13A1, ESR2, ELAVL1, GAS2L3, TGFBR2, PAIP1, AZGP1, COL1A2, SGMS2, GALNT9, PDE3A, WRNIP1, SAMD9L, LHFPL4, RASSF4, PRSS23, S1PR4, PLAUR, KANK3, TIAM2, MCM2, FFAR4, ARHGEF26, SLC36A1,
MRPL35, NDC80, FBLN1, KCNA6, COQ10B, H4C11, KRT5, TMEM117, TJP1, AUNIP, SNX13, SERPINI1, DUSP7, METTL24, SLCO2A1, FBXO41, IGLC2, WDFY4, SPINT1, CACNA1H, NOD1, CD300E, SAC3D1, MEST, RESP18,
KHK, CCDC150, ARHGAP45, TGFBR3, MAOB, EXOC4, ADGRL3, MAPK8IP1, DNAJC9, SYNGR1, KAZN, CEP295, CD69, CLDN8, DAP3, ZDHHC2, ECM2, ANTXR2, FAM216A, TRABD2B, PLXDC1, ARG1, IPCEF1, LYVE1, PHF6
